Organism: Sus scrofa
Source: Gene Ontology annotations
Aspect: biological process
Evidence codes: IBA biological aspect of ancestor; IEA electronic annotation; IGI genetic interaction; ISS sequence or structural similarity

Genes annotated directly (5):
- ASAP3 (ArfGAP with SH3 domain, ankyrin repeat and PH domain 3): involved in, IEA; IBA
- CDH11 (cadherin 11): involved in, IGI with UniProtKB:P61586 (occurs in aortic valve leaflet; part of aortic valve formation) PMID:26188246; IBA
- DOCK5 (dedicator of cytokinesis 5): involved in, IEA; IBA
- LIMA1 (LIM domain and actin binding 1): involved in, IEA; ISS
- PODXL (podocalyxin like): involved in, IEA; IBA

Genes annotated directly: involved in, IEA (79):
PTK7, BRAT1, MAS1, KNSTRN, CEP85, GAS6, CD44, CDC42BPA, KCTD13, CD63, PPP1R9B, ATN1, TMEM18, IQGAP1, FMN2, EPHB3, TNFAIP1, PLCG1, RASGEF1A, SACK1D, MMP2, SIX2, VTN, FGFR4, CUL5,
CD24, L1CAM, OCIAD2, ANG, RAB40C, MDK, PHLDB2, NARS1, ITGB1BP1, JUP, NOX1, USP33, IL12A, CCL20, DEPDC1B, PTPRF, CDC42BPB, FOXC1, USP45, CUL3, TMIGD1, ERBB4, MMP9, LAMC1, OR51E2,
ITGAV, SH3BP1, CCDC88A, HBEGF, EMILIN1, SPDL1, LAMA5, NANOS1, PDGFRB, MISP, COL5A1, RHBDF1, CCL19, ADGRG1, ADAMTS12, EPHB1, AVL9, IL12B, THBS1, TIAM1, EPHA2, S1PR1, CXCR4, ARF4, MYO18A,
PTK6, PEAK1, NFATC2, ARHGAP35

Genes annotated directly: involved in, IBA (83):
- A0A5G2QNQ2
- APC2 (APC regulator of WNT signaling pathway 2)
- ARPC5L (actin related protein 2/3 complex subunit 5 like)
- AXL (AXL receptor tyrosine kinase)
- CARMIL3 (capping protein regulator and myosin 1 linker 3)
- CASS4 (Cas scaffold protein family member 4)
- CD151 (CD151 molecule)
- CD248 (CD248 molecule)
- CDH10 (cadherin 10)
- CDH12 (cadherin 12)
- CDH13 (cadherin 13)
- CDH15 (cadherin 15)
- CDH17 (cadherin 17)
- CDH18 (cadherin 18)
- CDH19 (cadherin 19)
- CDH2 (cadherin 2)
- CDH20 (cadherin 20)
- CDH22 (cadherin 22)
- CDH24 (cadherin 24)
- CDH3 (cadherin 3)
- CDH4 (cadherin 4)
- CDH5 (cadherin 5)
- CDH6 (cadherin 6)
- CDH7 (cadherin 7)
- CDH9 (cadherin 9)
- CLEC14A (C-type lectin domain containing 14A)
- CLNS1A (chloride nucleotide-sensitive channel 1A)
- CORO1A (coronin 1A)
- CRK (CRK proto-oncogene, adaptor protein)
- CRKL (CRK like proto-oncogene, adaptor protein)
- CSF1R (colony stimulating factor 1 receptor)
- CTNNA1 (catenin alpha 1)
- CTNNA3 (catenin alpha 3)
- CTTN (cortactin)
- DOCK1 (dedicator of cytokinesis 1)
- FLT3 (fms related receptor tyrosine kinase 3)
- FLT4 (fms related receptor tyrosine kinase 4)
- FMNL2 (formin like 2)
- FMNL3 (formin like 3)
- FSCN2 (fascin actin-bundling protein 2, retinal)
- GPC1 (glypican 1)
- GPC2 (glypican 2)
- GPC3 (glypican 3)
- GPC4 (glypican 4)
- GPC5 (glypican 5)
- HCLS1 (hematopoietic cell-specific Lyn substrate 1)
- I3LMY9
- ITGB1 (integrin subunit beta 1)
- ITGB4 (integrin subunit beta 4)
- ITGB6 (integrin subunit beta 6)
- ITGBL1 (integrin subunit beta like 1)
- JAM3 (junctional adhesion molecule 3)
- KDR (kinase insert domain receptor)
- LAMB1 (laminin subunit beta 1)
- LAMB2 (laminin subunit beta 2)
- LAMB3 (laminin subunit beta 3)
- LAMB4 (laminin subunit beta 4)
- MEGF9 (multiple EGF like domains 9)
- MERTK (MER proto-oncogene, tyrosine kinase)
- MST1R (macrophage stimulating 1 receptor)
- NCK1 (NCK adaptor protein 1)
- NEDD9
- NTN4 (netrin 4)
- PAK2 (p21 (RAC1) activated kinase 2)
- PDPN (podoplanin)
- PIK3C2A (phosphatidylinositol-4-phosphate 3-kinase catalytic subunit type 2 alpha)
- PIK3C2B (phosphatidylinositol-4-phosphate 3-kinase catalytic subunit type 2 beta)
- PIK3CB (phosphatidylinositol-4,5-bisphosphate 3-kinase catalytic subunit beta)
- PIK3CD (phosphatidylinositol-4,5-bisphosphate 3-kinase catalytic subunit delta)
- PIK3CG (phosphatidylinositol-4,5-bisphosphate 3-kinase catalytic subunit gamma)
- RHOD (ras homolog family member D)
- RNH1 (ribonuclease/angiogenin inhibitor 1)
- RSL1D1 (ribosomal L1 domain containing 1)
- SH3KBP1 (SH3 domain containing kinase binding protein 1)
- SYDE1 (synapse defective Rho GTPase homolog 1)
- SYDE2 (synapse defective Rho GTPase homolog 2)
- TGFBR3 (transforming growth factor beta receptor 3)
- TGFBR3L (transforming growth factor beta receptor 3 like)
- TYRO3 (TYRO3 protein tyrosine kinase)
- USP9X (ubiquitin specific peptidase 9 X-linked)
- VAV1 (vav guanine nucleotide exchange factor 1)
- VAV2 (vav guanine nucleotide exchange factor 2)
- WWC3 (WWC family member 3)

Genes annotated directly: involved in, IBA; IEA (14):
- PDGFRA (platelet derived growth factor receptor alpha)
- BCAR1 (BCAR1 scaffold protein, Cas family member)
- DCHS1 (dachsous cadherin-related 1)
- GPC6 (glypican 6)
- APC (APC regulator of WNT signaling pathway)
- FLT1 (fms related receptor tyrosine kinase 1)
- ARPC5 (actin related protein 2/3 complex subunit 5)
- RHOA (ras homolog family member A)
- ITGB5 (integrin subunit beta 5)
- PRICKLE1
- KIT (KIT proto-oncogene, receptor tyrosine kinase)
- WWC1 (WW and C2 domain containing 1)
- CARMIL1 (capping protein regulator and myosin 1 linker 1)
- SCRIB

Genes annotated directly: involved in, ISS (4):
- MMP14 (matrix metallopeptidase 14)
- TGFB2 (transforming growth factor beta 2)
- RAB1A (RAB1A, member RAS oncogene family)
- ENPEP (glutamyl aminopeptidase)

Further genes annotated to more specific terms (297):
LOC100515345, CRB2, PTPRO, TRIM46, CCR4, MSN, EDN1, SOX8, DCDC2, LOC100124654, CXCL10, ITGA2, SUN1, CCN3, FAP, PLXNB3, LHX1, BDKRB2, EFNB2, LOXL2, CCL14, VEGFA, NDNF, SOX18, CXCR6,
VCAM1, PLXNA3, NRP1, ALOX5, S100A8, MDGA1, CCL26, RADIL, PHOX2B, XCL1, FERMT1, SDCCAG8, TGFBR1, SRF, CCRL2, CCK, JAML, A0A286ZWZ6, GPR15, S100A9, SIX3, AMCF-II, CCL16, DCC, PODXL2,
PIP5K1A, CHGA, TBX21, NINJ1, A0A8W4FHP1, ACAP3, ADD2, FOXN1, RAPGEF2, S100A7, EDN2, CH25H, GPR183, PRTN3, VANGL2, ITGAL, ELP3, A0A286ZQ00, CCL21, ASTN1, F11R, TRPM2, LRRK2, PPIA, CXADR,
KRT2, ABI1, SEMA4C, CCL22, KANK2, GPLD1, A0A8W4F6C3, KANK1, ADTRP, ANKS1A, POPDC1, ARHGEF16, FSTL1, PDCD10, SLC12A2, P02554, TRPM4, ABL1, CX3CR1, SRGAP2, NRP2, P2RY12, PLAT, SCG2, PLET1,
LRP12, AAMP, GCNT1, SELP, SELL, FOXJ1, AMOT, RAC3, ARHGAP24, PIK3R3, RELN, PTPRC, LOC110260465, CCL3L1, JAM2, SMAD2, HMGB2, CCL2, PKN3, AKIRIN1, CYP7B1, NTRK2, FUT4, WNT7A, CCR2,
FN1, SEMA3C, ARRB2, TNF, GAB1, ACKR3, GPR35, SOX10, CCL11, CCR5, EPS8, CXCR3, NOTCH1, CXCL11, RAB13, SBDS, LOC110257188, CCL24, CADM1, CCL17, GBF1, NOTCH3, ITGB7, HGF, GPR25,
ASTN2, FLRT3, TNFSF11, LOC110255205, CKLF, NAV1, PITX2, NEO1, NTN1, PLXND1, SLIT2, MSTN, ACKR2, DAB1, LOC110260995, CCR6, EPHA8, TNS1, CXCL8, DAB2IP, PPBP, ARTN, CCL1, CCL8, TAFA4,
PRKCQ, ITGB2, FER, KIAA0319, LOC100520680, CCR8, GP2, LOC100621521, ITGB3, ROBO1, GREM1, CCL27, ITGA3, LOC102166402, A0A5G2QVF6, SH3RF1, LEF1, ANKRD22, CCR9, SEMA3A, IRAK4, SEMA3F, PIKFYVE, ITGA5, A0A287BFR1,
AZU1, LOC100737180, BIN2, DPP4, S100A12, CDC42, EDNRA, DCX, ITGA11, CCL25, SOX1, MIA3, ELMO2, SPAG11, PLXNA1, ELMO3, CXCL12, LOC100525396, FOXB1, DEFB4A, WNK1, CXCL16, SEMA3E, DISC1, CCL4,
DDR1, PPIB, ITGA7, EDNRB, SELE, PECAM1, PLA2G1B, ADAM17, PLCB2, MEGF10, CCL28, DPEP1, MYH9, LGALS8, CORO1C, OGDH, ELANE, LOC110257049, CCL5, PAFAH1B1, GPM6A, S100A2, AGTR1, UMOD, PTN,
MMP12, HSD3B7, PML, PKN2, HOXB9, MSMP, ZMIZ1, HTR2B, CX3CL1, CXCL9, LOC100516039, CXCL14, MICALL1, TESK1, LOC106504268, AMOTL1, CCR1, EPHB4, RTN4, CXCR5, EMP2, F2RL1, PDGFB, AMOTL2, ICAM1,
CXCL13, AIMP1, SYK, PHACTR4, ANXA1, LOC110260932, FAT2, GFAP, K7GLG1, CEP85L, EHD4, GATA3, CDK5R1, ADGRA2, PAXIP1, MESP1, SMAD4, ABI2, GPR15LG, CEND1, CXCL2, SEMA3D

GO term: cell migration
The controlled self-propelled movement of a cell from one site to a destination guided by molecular cues.
Identifier: GO:0016477
Parent terms: is a cell motility
Child terms with annotated genes: ameboidal-type cell migration (42); neuron migration (43); substrate-dependent cell migration (9); glial cell migration (10); muscle cell migration (10); cell migration in hindbrain (2); hypothalamus cell migration (7); forebrain cell migration (15); cell migration involved in vasculogenesis (1); hematopoietic stem cell migration (3); cell migration involved in kidney development (1); endothelial cell migration (40); wound healing, spreading of cells (14); leukocyte migration (118); cell chemotaxis (132); cell migration involved in heart development (10); neuroblast migration (1); lymphoid lineage cell migration (1); skeletal muscle satellite cell migration (1); anterior visceral endoderm cell migration (1)
